dihydrofolate reductase activity
Bos taurus, Gene Ontology annotations

Catalysis of the reaction: 5,6,7,8-tetrahydrofolate + NADP+ = 7,8-dihydrofolate + NADPH + H+.

Identifier: GO:0004146
Synonyms: dihydrofolate reduction
Parent terms: is a oxidoreductase activity, acting on the CH-NH group of donors, NAD or NADP as acceptor
Aspect: molecular function
Evidence codes: IBA biological aspect of ancestor; IEA electronic annotation; ISS sequence or structural similarity

Genes annotated directly (1):
- DHFR (dihydrofolate reductase): enables, IEA; IBA; ISS
